Organism: Candidozyma auris
Source: Gene Ontology annotations
Aspect: biological process
Evidence codes: IEA electronic annotation

Genes annotated directly (1):
- B9J08_005110: acts upstream of or within, IEA

GO term: termination of RNA polymerase III transcription
A transcription termination process that completes the production of a primary RNA polymerase II transcript. RNA polymerase III has an intrinsic ability to terminate transcription upon incorporation of at least 4 contiguous U residues.
Identifier: GO:0006386
Synonyms: RNA polymerase III transcription termination; transcription termination from Pol III promoter; transcription termination from RNA polymerase III promoter
Parent terms: is a DNA-templated transcription termination; part of transcription by RNA polymerase III
